Organism: Mus musculus
Source: Alliance of Genome Resources curated wild-type expression (part 3 of 4)
Aspect: anatomical structure
Further genes annotated only to more specific terms: 3197

Genes expressed here, continued:
- Mecom: (TS22, knock-in reporter) PMID:34407416; (TS20, knock-in reporter) PMID:34407416
- Med1: (TS17, RNA in situ) PMID:20059953; (TS15, RNA in situ) PMID:20059953; 1 more
- Med24: (TS19, knock-in reporter) PMID:12093747; (TS15, knock-in reporter) PMID:12093747
- Med26: (TS19, RNA in situ) PMID:20059953
- Med30 (mediator complex subunit 30): (TS19, RNA in situ) PMID:20059953
- Med4 (mediator complex subunit 4): (TS19, RNA in situ) PMID:20059953
- Med6: (TS15, RNA in situ) PMID:20059953
- Mef2a (myocyte enhancer factor 2A): (TS18, RT-PCR) PMID:8993831; (TS18, western) PMID:8993831; 2 more
- Mef2c: (TS18, RT-PCR) PMID:8993831; (TS19, RNA in situ) PMID:8026334; 1 more
- Mef2d: (TS25, western) PMID:8993831; (TS25, RT-PCR) PMID:8993831; 2 more
- Meis1: (TS19, RNA in situ) PMID:20059953; (TS17, RNA in situ) PMID:20059953
- Meis2: (TS15, RNA in situ) PMID:20059953; (TS19, RNA in situ) PMID:20059953; 1 more
- Memo1: (TS17, RNA in situ) PMID:12466854; (TS22, RNA in situ) PMID:12466854
- Men1 (multiple endocrine neoplasia 1): (TS19, RNA in situ) PMID:20059953
- Meox1 (mesenchyme homeobox 1): (TS19, RNA in situ) PMID:20059953
- Met (met proto-oncogene, receptor tyrosine kinase): (TS19, RNA in situ) PMID:8408200; (TS18, RT-PCR) PMID:8681797; 4 more
- Mettl8: (TS23, RNA in situ) PMID:21267068
- Mfng (MFNG O-fucosylpeptide 3-beta-N-acetylglucosaminyltransferase): (TS20, northern) PMID:10341080
- Mga: (TS17, knock-in reporter) PMID:29066359; (TS19, knock-in reporter) PMID:29066359; 1 more
- Mgp: (TS20, RNA in situ) PMID:7754814
- Mgst1: (TS23, RNA in situ) PMID:21267068
- Mib1: (TS17, RNA in situ) PMID:15824097; (TS15, RNA in situ) PMID:15824097
- Mib2: (TS17, RNA in situ) PMID:15824097; (TS15, RNA in situ) PMID:15824097
- Midn: (TS19, RNA in situ) PMID:10974535
- Mif: (TS15, RNA in situ) PMID:10473131
- Mir103-1 (microRNA 103-1): (TS17, RNA in situ) PMID:20558326
- Mir103-2: (TS17, RNA in situ) PMID:20558326
- Mir107: (TS17, RNA in situ) PMID:20558326
- Mir128-2: (TS20, RNA in situ) PMID:27471470
- Mir130a: (TS17, RNA in situ) PMID:20558326; (TS20, RNA in situ) PMID:27471470
- Mir130b: (TS17, RNA in situ) PMID:20558326
- Mir205: (TS20, knock-in reporter) PMID:24116130
- Mir23a: (TS18, RT-PCR) PMID:30242124
- Mir24-2: (TS18, RT-PCR) PMID:30242124
- Mir27a: (TS18, RT-PCR) PMID:30242124
- Mir27b: (TS20, RNA in situ) PMID:27471470
- Mir3065: (TS17, RNA in situ) PMID:31281513; (TS19, RNA in situ) PMID:31281513
- Mir30a: (TS23, RT-PCR) PMID:25689854
- Mir30b: (TS23, RT-PCR) PMID:25689854
- Mir30c-1: (TS23, RT-PCR) PMID:25689854
- Mir30c-2: (TS23, RT-PCR) PMID:25689854
- Mir338: (TS17, RNA in situ) PMID:31281513; (TS19, RNA in situ) PMID:31281513
- Mir455: (TS17, RNA in situ) PMID:26474644
- Mir503hg: (TS20, RT-PCR) PMID:36929003; (TS15, RT-PCR) PMID:36929003; 3 more
- Mir666: (TS20, RNA in situ) PMID:27471470
- Mis18a: (TS17, RNA in situ) PMID:12466854
- Mkln1 (muskelin 1, intracellular mediator containing kelch motifs): (TS20, RNA in situ) PMID:17049906
- Mkx: (TS17, RNA in situ) PMID:16824806; (TS18, RNA in situ) PMID:16824806; 5 more
- Mlkl: (TS24, western) PMID:29203883
- Mllt1 (myeloid/lymphoid or mixed-lineage leukemia; translocated to, 1): (TS19, RNA in situ) PMID:20059953
- Mllt10: (TS17, RNA in situ) PMID:20059953
- Mllt3: (TS19, RNA in situ) PMID:20059953; (TS17, RNA in situ) PMID:20059953
- Mmd: (TS23, RNA in situ) PMID:21267068
- Mmp11 (matrix metallopeptidase 11): (TS22, RNA in situ) PMID:7743938; (TS24, RNA in situ) PMID:7743938; 2 more
- Mmp13: (TS26, northern) PMID:10213384
- Mmp8: (TS23, RNA in situ) PMID:21267068
- Mnt: (TS17, RNA in situ) PMID:20059953; (TS19, RNA in situ) PMID:20059953
- Mnx1: (TS17, RNA in situ) PMID:20059953; (TS18, RT-PCR) PMID:17911046; 2 more
- Morc3: (TS17, RNA in situ) PMID:12466854; (TS22, RNA in situ) PMID:12466854
- Morf4l1: (TS19, RNA in situ) PMID:20059953; (TS15, RNA in situ) PMID:20059953
- Mrpl39: (TS17, RNA in situ) PMID:12466854
- Mrps6: (TS17, RNA in situ) PMID:12466854
- Msc: (TS19, RNA in situ) PMID:25220152
- Msi2: (TS19, RNA in situ) PMID:12923295
- Msl3 (MSL complex subunit 3): (TS19, RNA in situ) PMID:20059953
- Msn (moesin): (TS23, RNA in situ) PMID:21267068
- Msr1: (TS20, RNA in situ) PMID:10381505
- Msx1: (TS14, RNA in situ) PMID:8887328; (TS17, knock-in reporter) PMID:9256350; 19 more
- Msx1os: (TS19, RNA in situ) PMID:16157866; (TS17, RNA in situ) PMID:16157866
- Msx2: (TS16, RNA in situ) PMID:8887328; (TS16, RNA in situ) PMID:11861914; 10 more
- mt-Co1: (TS26, western) PMID:22351927
- Mta2: (TS19, RNA in situ) PMID:20059953; (TS15, RNA in situ) PMID:20059953; 1 more
- Mta3: (TS19, RNA in situ) PMID:20059953; (TS15, RNA in situ) PMID:20059953; 1 more
- Mtf2: (TS17, RNA in situ) PMID:20059953; (TS19, RNA in situ) PMID:20059953; 2 more
- Mthfd1l: (TS20, RNA in situ) PMID:19948730; (TS21, RNA in situ) PMID:19948730; 5 more
- Mthfd2l: (TS20, RNA in situ) PMID:24733394
- Mtpn: (TS15, RNA in situ) PMID:20059953; (TS19, RNA in situ) PMID:20059953; 1 more
- Mtus1: (TS19, RT-PCR) PMID:24288149; (TS22, RT-PCR) PMID:24288149; 3 more
- Mtus2: (TS17, RNA in situ) PMID:19806667
- Mup1: (TS19, RNA in situ) PMID:20510229
- Mx2: (TS17, RNA in situ) PMID:12466854
- Mxi1: (TS19, RNA in situ) PMID:20059953
- Myb: (TS19, RNA in situ) PMID:20059953
- Mybbp1a: (TS15, RNA in situ) PMID:20059953; (TS17, RNA in situ) PMID:20059953
- Mybl2: (TS17, RNA in situ) PMID:20059953
- Myc: (TS15, RNA in situ) PMID:20059953
- Mycn: (TS17, RNA in situ) PMID:20059953; (TS21, knock-in reporter) PMID:24397388; 4 more
- Myf5: (TS24, RT-PCR) PMID:1911647; (TS24, RT-PCR) PMID:9359635; 14 more
- Myf6: (TS22, RT-PCR) PMID:9359635; (TS24, RT-PCR) PMID:1911647; 6 more
- Myh10: (TS19, immunohistochemistry) PMID:12724421; (TS23, RNA in situ) PMID:21267068
- Mymk: (TS20, RNA in situ) PMID:23868259
- Mymx: (TS21, western) PMID:28386024
- Myod1: (TS22, RT-PCR) PMID:9359635; (TS24, RT-PCR) PMID:9359635; 9 more
- Myog: (TS21, RT-PCR) PMID:28821740; (TS21, northern) PMID:2045411; 26 more
- Myoz2: (TS23, RNA in situ) PMID:21267068
- Nacc1 (nucleus accumbens associated 1, BEN and BTB (POZ) domain containing): (TS17, RNA in situ) PMID:14720510
- Nacc2: (TS23, RNA in situ) PMID:21267068
- Nbas: (TS19, immunohistochemistry) PMID:29929043
- Nbea: (TS19, RNA in situ) PMID:19482073
- Ncf1: (TS22, RT-PCR) PMID:10447107
- Ncf2: (TS22, RT-PCR) PMID:10447107
- Ncoa4: (TS17, RNA in situ) PMID:20059953; (TS19, RNA in situ) PMID:20059953; 1 more
- Ncor2: (TS17, RNA in situ) PMID:20059953; (TS15, RNA in situ) PMID:20059953; 1 more
- Nde1: (TS23, RNA in situ) PMID:21267068
- Ndn: (TS17, RNA in situ) PMID:10915770; (TS17, RNA in situ) PMID:20059953; 1 more
- Ndrg1: (TS19, RNA in situ) PMID:10381566
- Ndrg2: (TS20, RNA in situ) PMID:22819676
- Ndufb11: (TS17, RNA in situ) PMID:16962385; (TS20, RNA in situ) PMID:16962385; 1 more
- Ndufv3: (TS17, RNA in situ) PMID:12466854; (TS22, RNA in situ) PMID:12466854
- Nectin4: (TS22, RT-PCR) PMID:20691405; (TS21, RT-PCR) PMID:20691405; 4 more
- Nedd4: (TS23, RNA in situ) PMID:21267068
- Nedd8: (TS17, RNA in situ) PMID:20059953; (TS15, RNA in situ) PMID:20059953; 1 more
- Nefl: (TS23, RNA in situ) PMID:21267068
- Nefm: (TS22, immunohistochemistry) PMID:32414840
- Negr1 (neuronal growth regulator 1): (TS20, RNA in situ) PMID:39349721
- Nelfcd: (TS19, RNA in situ) PMID:20059953
- Neurl1a: (TS17, RNA in situ) PMID:17003037
- Neurl1b: (TS18, RNA in situ) PMID:17003037
- Neurod1: (TS19, RNA in situ) PMID:20059953
- Neurod2: (TS19, RNA in situ) PMID:20059953
- Neurod6: (TS19, RNA in situ) PMID:20059953
- Nf1: (TS19, RNA in situ) PMID:9778496; (TS20, RNA in situ) PMID:9778496; 2 more
- Nfatc2ip: (TS19, RNA in situ) PMID:20059953
- Nfatc4: (TS15, RNA in situ) PMID:20059953; (TS19, RNA in situ) PMID:20059953; 1 more
- Nfe2 (nuclear factor, erythroid derived 2): (TS17, RNA in situ) PMID:20059953; (TS19, RNA in situ) PMID:20059953
- Nfe2l1: (TS25, RT-PCR) PMID:11025215; (TS15, RNA in situ) PMID:20059953; 1 more
- Nfe2l2: (TS19, RNA in situ) PMID:20059953
- Nfia: (TS15, RNA in situ) PMID:20059953; (TS19, RNA in situ) PMID:20059953; 1 more
- Nfib: (TS19, RNA in situ) PMID:20059953
- Nfil3: (TS15, RNA in situ) PMID:20059953; (TS19, RNA in situ) PMID:20059953; 1 more
- Nfix: (TS19, RNA in situ) PMID:20059953
- Nfkb2: (TS19, RNA in situ) PMID:20059953
- Nfkbib (nuclear factor of kappa light polypeptide gene enhancer in B cells inhibitor, beta): (TS19, RNA in situ) PMID:20059953
- Nfx1: (TS19, RNA in situ) PMID:20059953
- Nfya: (TS15, RNA in situ) PMID:20059953
- Nfyc: (TS19, RNA in situ) PMID:20059953; (TS17, RNA in situ) PMID:20059953
- Ngf: (TS19, RT-PCR) PMID:18087045
- Ngfr: (TS19, RT-PCR) PMID:18087045
- Nhs: (TS22, RT-PCR) PMID:16357105
- Ninj1: (TS23, RNA in situ) PMID:21267068
- Nkd2: (TS19, RNA in situ) PMID:20059953; (TS17, RNA in situ) PMID:20059953
- Nkx2-2: (TS19, RNA in situ) PMID:20059953
- Nkx3-2: (TS20, RNA in situ) PMID:31169497; (TS20, RNA in situ) PMID:9256352; 3 more
- Nme1: (TS20, knock-in reporter) PMID:12848338; (TS22, knock-in reporter) PMID:12848338
- Nmi: (TS19, RNA in situ) PMID:20059953
- Nog: (TS19, RNA in situ) PMID:24098149
- Nom1: (TS19, RT-PCR) PMID:25252942
- Nop2: (TS19, RNA in situ) PMID:20059953; (TS15, RNA in situ) PMID:20059953
- Notch1: (TS21, western) PMID:17685488
- Notch2: (TS17, RNA in situ) PMID:20059953; (TS23, RNA in situ) PMID:21267068; 3 more
- Notch3: (TS19, RNA in situ) PMID:15882997; (TS21, RNA in situ) PMID:15882997
- Notum: (TS20, RNA in situ) PMID:29428562
- Npas1: (TS19, RNA in situ) PMID:20059953
- Npas2: (TS19, RNA in situ) PMID:20059953
- Npas3: (TS20, RNA in situ) PMID:10534623
- Nptxr: (TS19, RNA in situ) PMID:20059953
- Nr1h2 (nuclear receptor subfamily 1, group H, member 2): (TS19, RNA in situ) PMID:20059953
- Nr2f1: (TS16, RNA in situ) PMID:7708064
- Nr2f2 (nuclear receptor subfamily 2, group F, member 2): (TS23, RNA in situ) PMID:7626501; (TS19, RNA in situ) PMID:7947324; 1 more
- Nr2f6: (TS19, RNA in situ) PMID:20059953; (TS17, RNA in situ) PMID:20059953
- Nr4a2: (TS19, RNA in situ) PMID:20059953; (TS17, RNA in situ) PMID:20059953
- Nr4a3: (TS19, RNA in situ) PMID:20059953
- Nrip1: (TS17, RNA in situ) PMID:20059953; (TS17, RNA in situ) PMID:12466854; 1 more
- Nrk (Nik related kinase): (TS19, RNA in situ) PMID:10559491
- Nrp2: (TS17, RNA in situ) PMID:9331348
- Nsg2: (TS23, RNA in situ) PMID:21267068
- Nsmce3 (NSE3 homolog, SMC5-SMC6 complex component): (TS17, RNA in situ) PMID:20059953; (TS19, RNA in situ) PMID:20059953
- Ntn1: (TS17, RNA in situ) PMID:10381568; (TS19, RNA in situ) PMID:10381568; 3 more
- Ntn3: (TS17, RNA in situ) PMID:10381568; (TS19, RNA in situ) PMID:10381568
- Nupr1: (TS19, RNA in situ) PMID:20059953
- Nxn: (TS23, RNA in situ) PMID:21267068; (TS15, RNA in situ) PMID:9119370; 2 more
- Ociad1: (TS19, immunohistochemistry) PMID:12889067
- Olfm1: (TS16, RNA in situ) PMID:12385760; (TS23, RNA in situ) PMID:21267068
- Oprk1: (TS25, RNA in situ) PMID:9502813
- Osr1: (TS21, RNA in situ) PMID:35962790; (TS17, RNA in situ) PMID:20059953; 2 more
- Osr2 (odd-skipped related 2): (TS19, RNA in situ) PMID:20510229
- Otor: (TS22, RT-PCR) PMID:11161796
- Otx1: (TS19, RNA in situ) PMID:20059953
- Otx2: (TS19, RNA in situ) PMID:20059953
- P2rx3: (TS15, immunohistochemistry) PMID:12351197
- P4ha1: (TS23, RNA in situ) PMID:21267068
- P4ha3: (TS22, RNA in situ) PMID:41999892
- Pa2g4: (TS17, RNA in situ) PMID:20059953; (TS19, RNA in situ) PMID:20059953; 1 more
- Pak1ip1: (TS17, RNA in situ) PMID:23935987; (TS15, RNA in situ) PMID:23935987
- Pamr1: (TS23, RNA in situ) PMID:21267068
- Pappa: (TS21, RNA in situ) PMID:14973274; (TS20, RNA in situ) PMID:14973274; 1 more
- Parm1: (TS17, RNA in situ) PMID:17911046; (TS19, RNA in situ) PMID:17911046
- Parp1: (TS24, western) PMID:29203883
- Parp8: (TS23, RNA in situ) PMID:21267068
- Patz1: (TS15, RNA in situ) PMID:20059953; (TS17, RNA in situ) PMID:20059953; 1 more
- Pax1: (TS19, RNA in situ) PMID:20059953; (TS17, RNA in situ) PMID:20059953; 1 more
- Pax3: (TS18, RNA in situ) PMID:11071760; (TS19, RT-PCR) PMID:8943322; 2 more
- Pax7: (TS17, RNA in situ) PMID:20059953; (TS22, RT-PCR) PMID:28821740; 5 more
- Pax9: (TS17, RNA in situ) PMID:20059953; (TS19, RNA in situ) PMID:20059953
- Paxbp1: (TS22, RNA in situ) PMID:12466854; (TS17, RNA in situ) PMID:12466854
- Paxip1: (TS17, RNA in situ) PMID:12533789
- Pbx1: (TS19, RNA in situ) PMID:20059953; (TS19, immunohistochemistry) PMID:12724421; 2 more
- Pbx2: (TS17, RNA in situ) PMID:20059953; (TS19, RNA in situ) PMID:20059953; 1 more
- Pcdhga9: (TS23, RNA in situ) PMID:21267068
- Pcgf3: (TS17, RNA in situ) PMID:20059953
- Pcgf6: (TS17, RNA in situ) PMID:20059953; (TS17, RNA in situ) PMID:12167161
- Pclaf: (TS19, RNA in situ) PMID:16815099; (TS17, RNA in situ) PMID:16815099
- Pcnt (pericentrin (kendrin)): (TS17, RNA in situ) PMID:12466854
- Pcp4: (TS22, RNA in situ) PMID:12466854
- Pcsk5: (TS23, RNA in situ) PMID:16354705
- Pdcd6ip: (TS19, RT-PCR) PMID:37573008; (TS17, RT-PCR) PMID:37573008; 2 more
- Pde9a: (TS23, RNA in situ) PMID:21267068; (TS17, RNA in situ) PMID:12466854
- Pdgfra (platelet derived growth factor receptor, alpha polypeptide): (TS23, immunohistochemistry) PMID:26586200
- Pdgfrl: (TS23, RNA in situ) PMID:21267068
- Pdlim1: (TS15, RNA in situ) PMID:11596114; (TS19, RNA in situ) PMID:20059953
- Pdlim4 (PDZ and LIM domain 4): (TS19, RNA in situ) PMID:20059953; (TS17, RNA in situ) PMID:20059953; 1 more
- Pdxk: (TS17, RNA in situ) PMID:12466854
- Peg10: (TS17, RNA in situ) PMID:12533789
- Peg12: (TS19, RNA in situ) PMID:10534617
- Peg3: (TS15, RNA in situ) PMID:20059953; (TS17, RNA in situ) PMID:20059953; 1 more
- Pfdn1: (TS15, RNA in situ) PMID:20059953; (TS19, RNA in situ) PMID:20059953
- Pfkl: (TS17, RNA in situ) PMID:12466854; (TS22, RNA in situ) PMID:12466854
- Pgap2: (TS17, knock-in reporter) PMID:31232685; (TS15, knock-in reporter) PMID:31232685
- Phactr2: (TS23, RNA in situ) PMID:21267068
- Phf12: (TS17, RNA in situ) PMID:20059953
- Phf21a: (TS24, RT-PCR) PMID:39817906; (TS21, RT-PCR) PMID:39817906; 1 more
- Phf23: (TS15, RNA in situ) PMID:20059953; (TS17, RNA in situ) PMID:20059953; 1 more
- Phf5a: (TS17, RNA in situ) PMID:20059953; (TS15, RNA in situ) PMID:20059953; 1 more
- Phf6: (TS20, immunohistochemistry) PMID:17698420; (TS23, RNA in situ) PMID:21267068
- Phtf1: (TS19, RNA in situ) PMID:20059953
- Pias1: (TS15, RNA in situ) PMID:21931855; (TS19, RNA in situ) PMID:21931855; 3 more
- Pias2: (TS17, RNA in situ) PMID:21931855; (TS15, RNA in situ) PMID:21931855; 2 more
- Pif1 (PIF1 5'-to-3' DNA helicase): (TS23, RNA in situ) PMID:21267068
- Piga: (TS19, RNA in situ) PMID:31232685
- Pigp: (TS19, RNA in situ) PMID:31232685; (TS17, RNA in situ) PMID:12466854
- Pigu: (TS19, RNA in situ) PMID:31232685
- Pigx: (TS19, RNA in situ) PMID:31232685
- Pik3r1: (TS21, northern) PMID:7542745
- Pik3r2: (TS21, northern) PMID:7542745
- Pik3r3: (TS21, northern) PMID:7542745
- Pimreg: (TS23, RNA in situ) PMID:21267068
- Pitx1: (TS17, RNA in situ) PMID:20059953; (TS15, RNA in situ) PMID:20059953; 1 more
- Pitx2: (TS18, RNA in situ) PMID:8944018; (TS18, RNA in situ) PMID:16824806
- Pitx3: (TS17, RNA in situ) PMID:20059953
- Pkdcc: (TS15, RNA in situ) PMID:21553379
- Pkn1: (TS19, knock-in reporter) PMID:28875501
- Pknox1: (TS22, RNA in situ) PMID:12466854; (TS19, RNA in situ) PMID:20059953; 1 more
- Pknox2: (TS19, RNA in situ) PMID:20059953
- Plcg1: (TS15, knock-in reporter) PMID:11744703
- Plrg1: (TS19, RNA in situ) PMID:20059953
- Pls3: (TS20, RNA in situ) PMID:37751738
- Plxdc2: (TS15, knock-in reporter) PMID:17280871; (TS17, RNA in situ) PMID:17280871; 1 more
- Pofut2 (protein O-fucosyltransferase 2): (TS17, RNA in situ) PMID:12466854; (TS22, RNA in situ) PMID:12466854
- Pola2: (TS23, RNA in situ) PMID:21267068
- Pole3: (TS17, RNA in situ) PMID:20059953; (TS19, RNA in situ) PMID:20059953
- Polr1a: (TS19, RNA in situ) PMID:20059953; (TS15, RNA in situ) PMID:20059953
- Polr1d (polymerase (RNA) I polypeptide D): (TS19, RNA in situ) PMID:20059953; (TS17, RNA in situ) PMID:20059953; 1 more
- Polr1h: (TS19, RNA in situ) PMID:20059953
- Polr2a: (TS19, RNA in situ) PMID:20059953; (TS15, RNA in situ) PMID:20059953; 1 more
- Polr2b (polymerase (RNA) II (DNA directed) polypeptide B): (TS19, RNA in situ) PMID:20059953
- Polr2c: (TS19, RNA in situ) PMID:20059953; (TS17, RNA in situ) PMID:20059953
- Polr2e: (TS19, RNA in situ) PMID:20059953; (TS17, RNA in situ) PMID:20059953; 1 more
- Polr2g: (TS17, RNA in situ) PMID:20059953; (TS19, RNA in situ) PMID:20059953
- Polr2h: (TS17, RNA in situ) PMID:20059953; (TS15, RNA in situ) PMID:20059953
- Polr2j: (TS19, RNA in situ) PMID:20059953
- Polr3d: (TS19, RNA in situ) PMID:20059953; (TS17, RNA in situ) PMID:20059953
- Polr3e: (TS17, RNA in situ) PMID:20059953; (TS19, RNA in situ) PMID:20059953
- Polr3h: (TS19, RNA in situ) PMID:20059953
- Pomt1 (protein-O-mannosyltransferase 1): (TS21, RNA in situ) PMID:17456771; (TS20, RNA in situ) PMID:17456771
- Pou6f1: (TS23, RNA in situ) PMID:21267068
- Pphln1: (TS19, knock-in reporter) PMID:19621438; (TS19, immunohistochemistry) PMID:19621438
- Ppm1f: (TS23, RNA in situ) PMID:21267068
- Ppm1g: (TS17, knock-in reporter) PMID:23723158
- Ppp1cb: (TS17, RT-PCR) PMID:17911046
- Ppp2r1a: (TS19, RNA in situ) PMID:20059953
- Pprc1: (TS15, RNA in situ) PMID:20059953; (TS17, RNA in situ) PMID:20059953; 1 more
- Prdm1 (PR domain containing 1, with ZNF domain): (TS17, RNA in situ) PMID:20059953; (TS15, RNA in situ) PMID:20059953; 2 more
- Prdm16: (TS19, RNA in situ) PMID:20059953; (TS22, northern) PMID:17467076
- Prickle1: (TS17, RNA in situ) PMID:16487141
- Prickle2: (TS17, RNA in situ) PMID:16487141
- Prkar1a: (TS19, RNA in situ) PMID:20059953
- Prkca: (TS21, western) PMID:8948582
- Prkcb: (TS21, western) PMID:8948582
- Prkce: (TS21, immunohistochemistry) PMID:23639204
- Prkcg: (TS25, western) PMID:8948582; (TS21, western) PMID:8948582
- Prkch: (TS21, western) PMID:8948582
- Prkcq: (TS25, northern) PMID:8948582; (TS25, western) PMID:8948582; 1 more
- Prkcz: (TS25, western) PMID:8948582; (TS21, western) PMID:8948582
- Prkd1: (TS17, RNA in situ) PMID:16377259
- Prkd3: (TS15, RNA in situ) PMID:16377259; (TS17, RNA in situ) PMID:16377259
- Prmt2: (TS17, RNA in situ) PMID:12466854
- Prrx1: (TS17, RNA in situ) PMID:20059953; (TS17, RNA in situ) PMID:9053326; 7 more
- Prrx2: (TS17, RNA in situ) PMID:12351180; (TS17, RNA in situ) PMID:1680375; 3 more
- Psip1: (TS19, RNA in situ) PMID:20059953
- Psmc3: (TS15, RNA in situ) PMID:20059953; (TS17, RNA in situ) PMID:20059953; 1 more
- Psmc5: (TS17, RNA in situ) PMID:20059953; (TS19, RNA in situ) PMID:20059953; 1 more
- Psmd10: (TS19, RNA in situ) PMID:20059953
- Psmd12: (TS23, RNA in situ) PMID:21267068
- Psmg1: (TS17, RNA in situ) PMID:12466854; (TS22, RNA in situ) PMID:12466854
- Ptch1 (patched 1): (TS23, RNA in situ) PMID:14597196; (TS14, RNA in situ) PMID:14597572; 12 more
- Pthlh: (TS23, RNA in situ) PMID:14745966
- Ptk7: (TS15, RNA in situ) PMID:15019986
- Ptma: (TS15, RNA in situ) PMID:20059953; (TS19, RNA in situ) PMID:20059953; 1 more
- Ptn: (TS22, immunohistochemistry) PMID:7867507
- Ptprm: (TS23, RNA in situ) PMID:21267068
- Pttg1: (TS15, RNA in situ) PMID:20059953; (TS17, RNA in situ) PMID:20059953; 1 more
- Pttg1ip: (TS22, RNA in situ) PMID:12466854; (TS17, RNA in situ) PMID:12466854
- Pwp2: (TS17, RNA in situ) PMID:12466854; (TS22, RNA in situ) PMID:12466854
- Pxdn: (TS17, RNA in situ) PMID:18848646
- Qrich1: (TS20, RNA in situ) PMID:30281152; (TS28, RT-PCR) PMID:30281152
- Rab11b (RAB11B, member RAS oncogene family): (TS19, RNA in situ) PMID:20059953
- Rab11fip3: (TS27, RT-PCR) PMID:17089410
- Rab11fip4: (TS27, RT-PCR) PMID:17089410
- Rab18 (RAB18, member RAS oncogene family): (TS19, RNA in situ) PMID:20059953
- Rab28: (TS20, RNA in situ) PMID:31169497; (TS19, RNA in situ) PMID:31169497; 1 more
- Rab2a: (TS17, RNA in situ) PMID:20059953; (TS19, RNA in situ) PMID:20059953
- Racgap1: (TS20, knock-in reporter) PMID:11287179
- Rad54l2: (TS17, knock-in reporter) PMID:17374848; (TS16, knock-in reporter) PMID:17374848; 2 more
- Raet1a: (TS14, RNA in situ) PMID:8982867; (TS18, RNA in situ) PMID:8982867
- Raet1b: (TS14, RNA in situ) PMID:8982867; (TS18, RNA in situ) PMID:8982867
- Raet1c: (TS14, RNA in situ) PMID:8982867; (TS18, RNA in situ) PMID:8982867
- Rala: (TS17, RNA in situ) PMID:11025226
- Ralb: (TS17, RNA in situ) PMID:11025226
- Ran: (TS16, RNA in situ) PMID:11900983; (TS19, RNA in situ) PMID:11900983
- Ranbp1: (TS17, RNA in situ) PMID:11804793; (TS17, RT-PCR) PMID:11804793
- Rara: (TS14, RNA in situ) PMID:1849812
- Rarb: (TS15, RNA in situ) PMID:20059953; (TS14, RNA in situ) PMID:1849812; 4 more
- Rarg: (TS19, RNA in situ) PMID:1353971; (TS14, RNA in situ) PMID:1849812; 1 more
- Rasip1: (TS23, RNA in situ) PMID:21267068
- Rb1: (TS20, northern) PMID:2671991
- Rbbp4: (TS19, RNA in situ) PMID:20059953
- Rbck1: (TS21, RT-PCR) PMID:20956555
- Rbfox2: (TS19, RNA in situ) PMID:20059953
- Rbl1: (TS19, RNA in situ) PMID:20059953
- Rbm10: (TS17, RNA in situ) PMID:20451169; (TS15, RNA in situ) PMID:20451169; 1 more
- Rbm11: (TS17, RNA in situ) PMID:12466854; (TS22, RNA in situ) PMID:12466854
- Rbm14: (TS17, RNA in situ) PMID:20059953
- Rbm33 (RNA binding motif protein 33): (TS19, RT-PCR) PMID:25252942
- Rbm38: (TS17, RNA in situ) PMID:20059953; (TS15, RNA in situ) PMID:20059953
- Rbm39: (TS19, RNA in situ) PMID:20059953
- Rcan1: (TS22, RNA in situ) PMID:12466854; (TS17, RNA in situ) PMID:12466854
- Rcn1: (TS23, RNA in situ) PMID:21267068
- Rcor2: (TS16, RNA in situ) PMID:11578870
- Rcor3: (TS19, RNA in situ) PMID:20059953
- Rela: (TS23, RNA in situ) PMID:21267068
- Rem2: (TS19, RNA in situ) PMID:20059953
- Rerg: (TS23, RNA in situ) PMID:21267068
- Resf1: (TS19, RNA in situ) PMID:15861396
- Rex2: (TS19, RNA in situ) PMID:20059953
- Rexo4: (TS19, RNA in situ) PMID:20059953
- Rfc1 (replication factor C (activator 1) 1): (TS19, RNA in situ) PMID:20059953; (TS17, RNA in situ) PMID:20059953
- Rfng: (TS20, northern) PMID:10341080
- Rfx6: (TS19, RNA in situ) PMID:20059953
- Rfxap: (TS17, RNA in situ) PMID:20059953
- Rhobtb3: (TS23, RNA in situ) PMID:21267068
- Rhoj: (TS23, RNA in situ) PMID:21267068
- Ring1: (TS19, RNA in situ) PMID:20059953
- Ripk1: (TS24, western) PMID:29203883
- Ripk3: (TS24, western) PMID:29203883
- Ripk4: (TS17, RNA in situ) PMID:12466854; (TS15, RNA in situ) PMID:12466855
- Ripply3: (TS22, RNA in situ) PMID:12466854; (TS17, RNA in situ) PMID:12466854
- Rlim: (TS23, RNA in situ) PMID:10431247; (TS19, RNA in situ) PMID:20059953
- Rmst: (TS20, RNA in situ) PMID:17911046; (TS17, RNA in situ) PMID:17911046
- Rnf2: (TS19, RNA in situ) PMID:20059953; (TS15, RNA in situ) PMID:20059953; 1 more
- Rnf32: (TS19, RT-PCR) PMID:25252942
- Rnf38: (TS19, RNA in situ) PMID:20059953
- Rnf5 (ring finger protein 5): (TS19, RNA in situ) PMID:20059953
- Robo1: (TS17, RNA in situ) PMID:10433822
- Ror1: (TS15, RNA in situ) PMID:11429290; (TS20, RNA in situ) PMID:12754255; 2 more
- Ror2: (TS15, RNA in situ) PMID:19785987; (TS15, RNA in situ) PMID:11429290; 9 more
- Rpa1: (TS20, western) PMID:40834068
- Rpl10: (TS20, RNA in situ) PMID:10234813; (TS18, RNA in situ) PMID:10234813; 2 more
- Rps10: (TS17, RNA in situ) PMID:20059953; (TS19, RNA in situ) PMID:20059953; 1 more
- Rps5: (TS17, RNA in situ) PMID:12466854
- Rr562: (TS21, RNA in situ) PMID:11874916
- Rr563: (TS21, RNA in situ) PMID:11874916
- Rrp1: (TS17, RNA in situ) PMID:12466854
- Rrp1b: (TS17, RNA in situ) PMID:12466854; (TS22, RNA in situ) PMID:12466854
- Rspo2 (R-spondin 2): (TS17, RNA in situ) PMID:17035101; (TS15, RNA in situ) PMID:17035101
- Rspo3: (TS17, RNA in situ) PMID:17035101; (TS14, RNA in situ) PMID:17035101
- Rspo4: (TS15, RNA in situ) PMID:17035101
- Rspry1: (TS22, RT-PCR) PMID:26365341
- Runx1: (TS17, RNA in situ) PMID:12466854; (TS19, RNA in situ) PMID:20059953
- Runx1t1: (TS19, RNA in situ) PMID:20059953
- Runx2 (runt related transcription factor 2): (TS19, RNA in situ) PMID:20059953; (TS27, western) PMID:24862038; 7 more
- Ruvbl1 (RuvB-like AAA ATPase 1): (TS17, RNA in situ) PMID:20059953; (TS19, RNA in situ) PMID:20059953

Structure: limb
Identifier: EMAPA:16405
Parent terms: is a appendage
Child terms with annotated genes: forelimb (2959); hindlimb (3384); limb musculature (878); limb skeleton (1255); limb mesenchyme (1554); limb ectoderm (281); limb epithelium (90); limb skin (151); limb bone (1250); limb long bone (1225); limb joint (131); limb segment (2424); limb nerve (13); limb connective tissue (8); limb tendon (38); limb tendon primordium (11)
